Set: Catecholaminergic Neuron - Spleen
Species: Homo sapiens
Database: Enrichr library HuBMAP ASCTplusB augmented 2022
Set type: marker genes of a cell type
Resource: https://hubmapconsortium.github.io/ccf-asct-reporter/

Genes (104):
- ACTL8 (actin like 8)
- ADH1C (alcohol dehydrogenase 1C (class I), gamma polypeptide)
- AKAP8P1 (A-kinase anchoring protein 8 pseudogene 1)
- ANP32BP2 (acidic nuclear phosphoprotein 32 family member B pseudogene 2)
- APOC3 (apolipoprotein C3)
- BAIAP2L2 (BAR/IMD domain containing adaptor protein 2 like 2)
- BTC (betacellulin)
- C9orf50 (chromosome 9 open reading frame 50)
- CABS1 (calcium binding protein, spermatid associated 1)
- CACNA1H (calcium voltage-gated channel subunit alpha1 H)
- CACNA1I (calcium voltage-gated channel subunit alpha1 I)
- CCKAR (cholecystokinin A receptor)
- CHST8 (carbohydrate sulfotransferase 8)
- CIMAP1D (CIMAP1 family member D)
- CIMIP2C (ciliary microtubule inner protein 2C)
- CLCNKB (chloride voltage-gated channel Kb)
- COL22A1 (collagen type XXII alpha 1 chain)
- CPLX1 (complexin 1)
- CRTAC1 (cartilage acidic protein 1)
- CRYBA2 (crystallin beta A2)
- CTC-447K7.1
- CYP4X1 (cytochrome P450 family 4 subfamily X member 1)
- DBH (dopamine beta-hydroxylase)
- DEFB126 (defensin beta 126)
- DRD1 (dopamine receptor D1)
- ENTPD8 (ectonucleoside triphosphate diphosphohydrolase 8)
- FCN2 (ficolin 2)
- FGL1 (fibrinogen like 1)
- FIBCD1 (fibrinogen C domain containing 1)
- FOXS1 (forkhead box S1)
- GAMTP2 (guanidinoacetate N-methyltransferase pseudogene 2)
- GARIN1B (golgi associated RAB2 interactor 1B)
- GLYATL3 (glycine-N-acyltransferase like 3)
- GUCA2A (guanylate cyclase activator 2A)
- GUCY2D (guanylate cyclase 2D, retinal)
- HCN2 (hyperpolarization activated cyclic nucleotide gated potassium and sodium channel 2)
- HELT (helt bHLH transcription factor)
- IL13RA2 (interleukin 13 receptor subunit alpha 2)
- INHA (inhibin subunit alpha)
- KIF12 (kinesin family member 12)
- KLK12 (kallikrein related peptidase 12)
- KRT19 (keratin 19)
- KRT24 (keratin 24)
- KRT8P2 (keratin 8 pseudogene 2)
- LMTK3 (lemur tail kinase 3)
- MAGEL2 (MAGE family member L2)
- MORN5 (MORN repeat containing 5)
- MS4A8 (membrane spanning 4-domains A8)
- MSLN (mesothelin)
- MSLNL (mesothelin like)
- MT4 (metallothionein 4)
- MXRA8 (matrix remodeling associated 8)
- MYL1 (myosin light chain 1)
- NGF (nerve growth factor)
- NPDC1 (neural proliferation, differentiation and control 1)
- NXPH1 (neurexophilin 1)
- OBP2B (odorant binding protein 2B)
- ODAM (odontogenic, ameloblast associated)
- OR51E1 (olfactory receptor family 51 subfamily E member 1)
- PCDHA1 (protocadherin alpha 1)
- PCDHA11 (protocadherin alpha 11)
- PCDHA13 (protocadherin alpha 13)
- PCDHA3 (protocadherin alpha 3)
- PCDHA6 (protocadherin alpha 6)
- PCDHA7 (protocadherin alpha 7)
- PCDHB5 (protocadherin beta 5)
- PCDHB6 (protocadherin beta 6)
- PDZK1IP1 (PDZK1 interacting protein 1)
- PNLIP (pancreatic lipase)
- POSTN (periostin)
- PPY2P (pancreatic polypeptide 2, pseudogene)
- PRSS41 (serine protease 41)
- RAC3 (Rac family small GTPase 3)
- RBP5 (retinol binding protein 5)
- REN (renin)
- RP11-101E5.7
- RP11-263F14.3
- RP11-359P18.1
- RP11-388K12.3
- RP11-479A21.1
- RP11-545A16.3
- RP11-5A19.5
- RP11-616K6.1
- RP11-959F10.4
- RP3-422G23.4
- RPL6P7 (ribosomal protein L6 pseudogene 7)
- S100B (S100 calcium binding protein B)
- SLC22A31 (solute carrier family 22 member 31)
- SLCO1B3 (solute carrier organic anion transporter family member 1B3)
- SMOC2 (SPARC related modular calcium binding 2)
- SNX18P27 (sorting nexin 18 pseudogene 27)
- SPINK8 (serine peptidase inhibitor Kazal type 8 (putative))
- SSTR1 (somatostatin receptor 1)
- SSX4 (SSX family member 4)
- SSX4B (SSX family member 4B)
- TDRD5 (tudor domain containing 5)
- TH (tyrosine hydroxylase)
- THEM7P (thioesterase superfamily member 7, pseudogene)
- THPO (thrombopoietin)
- TM6SF2 (transmembrane 6 superfamily member 2)
- TSPAN15 (tetraspanin 15)
- TSPAN8 (tetraspanin 8)
- UCHL1 (ubiquitin C-terminal hydrolase L1)
- ZSCAN1 (zinc finger and SCAN domain containing 1)
